Organism: Homo sapiens
Source: Enrichr library Rummagene transcription factors
Set type: gene sets mined from supplementary tables of open-access papers
Resource: https://rummagene.com/

Genes (42):
ITPKC, PYHIN1, ADAR, IFIT3, BAK1, CASP7, NNMT, MED16, MNDA, TNFRSF1A, IFIT1, ICAM1, AIF1L, TRIM21, KIF2A, COQ8B, TAP1, IFITM2, MX2, IRF1, DDX23, PARP9, STAT2, ZC3HAV1, BMF,
MX1, STAT3, IFITM1, IRF9, WARS1, SOCS3, WDR25, IFITM3, DTX3L, ISG15, UBE2L6, BCL6, PSMB8, IFIT1B, STAT1, PLSCR1, PML

Gene list: PMC4682820-pgen.1005734.s014.xls-STAT1 targets-Unnamed 0 STAT1
Study: PMC4682820
